Gene list: nucleus sagulum, superficial part
Species: Mus musculus
Database: Enrichr library Allen Brain Atlas
Set type: genes expressed above or below the brain average in a brain structure
Resource: http://www.brain-map.org/

Up-regulated or higher (301):
Abca12, Abcb7, Acsbg1, Adam20, Adam30, Adgrd1, Adgre5, Adgrg6, Afm, Agbl3, Amn, Ankrd22, Ankrd53, Anxa1, Ap1s2, Apoa5, Appl2, Arhgap28, Arhgap5, Arl9, Arsi, Astl, Atp13a5, Atp2c2, Atpsckmt,
B3gnt5, Bmp2, Bmp5, Brpf3, Bst1, Btn2a2, Btnl9, C10ORF11, C11ORF94, C12ORF56, C16ORF95, C19ORF38, C1ORF146, C1ORF185, C2ORF61, C3ar1, C4ORF36, C6ORF118, Ca1, Ca13, Ca9, Capn13, Caps2, Cpb2, Card11,
Casp4, Casq2, Catsperb, Catsperg2, Cavin1, Ccdc121, Ccdc125, Ccdc158, Cd14, Cd48, Cd80, Cd93, Cdh16, Cecr2, Cercam, Cfap184, Chd7, CHST6, Cip2a, Ckmt2, Clec12a, Clpb, Cngb3, Cnot6, Col18a1,
Col1a1, Col4a6, Corin, Csf2ra, Csf3r, Csrp3, Cst5, Cst6, CTRB2, Cutc, CXORF23, Cyb5r2, Dhx35, Dkk1, Dnajb13, Dtl, Dtymk, Ednra, Efcab9, Efemp1, Efna2, En2, Fabp4, Fam151b, Fam3b,
Fam89a, Fbxw10, Fcgrt, Fgf7, Fmn1, Fn1, Foxd1, Garin1b, Gata4, Gdf10, Gldn, Gli3, Gnat1, Gng13, Golt1a, Gpr141, Gpr15, Gpr65, Grid2, Gstcd, Guca1a, Gulp1, Heatr5a, Heca, Hepacam,
HIST2H2BF, Hoxc9, Hus1, Ifitm3, Ifna4, Igfbp2, Il13ra2, Il18r1, Il1rl2, Il2ra, Ing5, Iqcf5, Irf6, Irx4, Itih2, Kctd19, KIAA1751, KIF4A, Kitl, Knl1, Laptm4a, Nrl, Lgi4, Lhx1, Lims1,
Lins1, Lipk, LOC100507656, Lrig3, Lrrc19, Lrrc25, Ltbp4, Ly6g6d, Mad2l1, Mad2l1bp, Magee2, Magt1, Map3k6, Map7d3, Mat1a, Mbd3l1, Mboat1, Mcat, Metrn, Mis18bp1, Mmp10, Mmp21, Mmp27, Mocs3, Mrc2,
Mxra8, Myl2, Myo1f, Myo1h, Mysm1, Nat8, Ncf4, Nek2, Nemp2, Neurod1, Nid1, Nid2, Ninl, Nlrc3, Nphs2, Nt5c1b, Nup37, Nxnl2, Or13d1, Or1m1, Or4k2, Or5a1, Or8i2, P2rx1, P3h2,
Palld, Parp10, Parp12, PCDHGB3, Pcp2, Pdcl, Pdilt, Pfkfb1, Pign, Pik3c2g, Piwil4, Plat, Plcb2, Plxdc1, Pms2, Pnma3, Pold1, Pou4f2, Pou4f3, Pramel13, Prf1, Prkag3, Prpf4, Prr16, Prss58,
Ptprc, Ptprm, Pth, Rab33a, Rbm39, Rfesd, Rhbg, Rhcg, Rhoh, Ripor3, Rnase10, Rnase12, Rnf111, Rpe65, Rpp40, Rps27l, S100a6, Sack1b, Samd11, Spic, Serpinh1, Shbg, Slc13a2, Slc16a3, Slc16a9,
Slc22a4, Slc25a43, Slc26a11, Slc2a4, Slc34a2, Slc38a11, Slc47a1, Slc6a12, Slc6a13, Slc6a20b, Slmap, Smc2, Spast, Spata22, Spint1, Stk17b, Sun5, Taar9, Tacc3, Tagln2, Tas2r131, Tbpl2, Tchhl1, Timp4, Tll1,
Tlr2, Tmem240, Tmem45b, Tmem64, Tssk2, Txlng, Txndc2, Ube2l6, Ucp1, Ugt3a1, Usp18, Vezf1, Vgll1, Vsig10l, Wbp2nl, Wnt5a, Wnt5b, Xcr1, Zbtb44, Zfp28, Zfp473, Zfp667, Zic3, ZNF566, ZNF627,
ZNF778

Down-regulated or lower (300):
Zfp488, Ifit1, Bscl2, Fmnl3, Xirp2, Alkbh8, Fah, Nipal3, Mrps7, Zmym3, Armc6, Srr, Ebpl, Hmgxb3, C2ORF88, Slc7a5, Timm22, Pde4b, Rpl8, Hlx, Amph, Arpc1a, Lmo7, Lrrc8d, Gpr75,
Zfp879, Mboat7, Ankrd11, Drc3, Nsfl1c, Hoxa3, Numbl, Anks3, Srbd1, Emd, Rufy2, Tfcp2, Mtmr6, Taf1, Dyrk1b, Abhd8, Ubr4, Gpr61, Gabrb3, Aldh1a3, Cetn2, Nagk, Sc5d, Col25a1, C1ORF234,
Dnajc21, Hsd17b10, Lsm14a, Psmb4, Tssk4, Mospd1, Mcts1, Ndufa7, Cd1d1, Marcksl1, Mtif2, Ptrh2, Phlpp2, Slc35d2, Bbs7, Spag7, Mycbpap, Tmc4, Armc8, Patz1, Palb2, Cd5l, Aimp1, Fam53a, Jam2,
Xpr1, Dhx30, Srsf11, Ylpm1, Apc2, Ptp4a3, Bpifb1, Brd8, Col16a1, Ppcdc, Fads1, C10ORF62, Atp8b2, Ipo13, Rpl30, Gspt2, Mrps23, Ssr4, Pigz, Lta4h, Ubl5, Cacng4, Gabrg3, C17ORF80, Tarm1,
Gmfb, Wipf2, Tagln3, Srd5a3, Fank1, Maco1, Fads3, Klhl15, Dedd2, Mrm2, Srsf3, Coq8b, Txndc12, Syf2, ZNF25, Lrp3, Arpc5, Gtf3c5, Obscn, Asb14, Ppp1r13b, Tonsl, Cpsf4, MORC2, Lin9,
Pdyn, Myrip, Arnt2, Kif5c, Wdr46, Lmod3, Ufsp1, Wrnip1, Ybx1, Gabrb1, Vwa5a, Tubg2, Cnot1, Sft2d2, Snapc2, Ythdc1, Noc3l, Zdbf2, Ankrd52, Bcl2l2, Prkacb, Mcph1, Pank4, Slc38a10, Zdhhc22,
Pbrm1, Htatip2, Eif4g3, Sh3bgrl3, Fabp3, Ctss, OR4C45, Erap1, Eef1e1, Tlr1, Lrrc14, Amotl1, Lsm10, Phox2a, Fgf3, Tmem209, Pcgf6, Synj2bp, Use1, Dlgap3, Riok1, Xcl1, Exoc7, Lgals12, Sar1b,
Lss, Smarca5, Nol3, Sdk2, Memo1, Mrgprx2, Smu1, Zhx1, Prss50, Stard3nl, Ip6k2, C22ORF23, Cyp51, Isg15, Dmwd, Pou5f2, Celsr3, Akr1b10, Trappc2l, Ccdc117, Ube2o, Rps28, Osgin1, Gpr6, Pak1ip1,
Dlgap5, Nin, Tmem175, Hddc3, Cntn1, Morn1, Nol12, Coq7, KIAA0430, Txn2, Psmb1, Fam50a, Mageb1, Gtf3c6, Dbnl, Tmed4, Gimap4, Heatr1, Ar, Tm7sf2, Actr3, Sumo1, Vps35, Stx7, KIAA1024L,
Atg9b, Arhgdia, Rps10, Gucy1b1, Epn2, Coro1c, Dnaaf11, Taf6, Lsm3, Atg16l2, Nudt18, Scap, Oprm1, Tmed3, Nos2, Riox2, Mier2, Utp18, Gas2l1, Vps37a, Mthfr, Jpt1, Tll2, Angel2, Gstm1,
Gnb2, Rpl37a, Ankrd46, Golga5, Rps23, Spcs2, Ttl, Fam193a, Nsdhl, Krt84, Rnf130, Anapc2, Adamts6, Wdr47, Atp6v1a, Map6d1, Cetn3, Prpf18, Entrep1, Hdac6, Slc5a8, Adhfe1, Naca, Mycbp2, Cul4a,
Sh3kbp1, Pnpla2, Mttp, Gast, Rps12, Eif3d, Mvk, Bhlhb9, Fhad1, Tipin, Man1b1, Urgcp, Negr1, Eif2s1, Zmym2, Pafah1b2, Snx10, Poc1a, Fdps, Commd10, Tfr2, Tubgcp3, Mfn2, Asb7, Dct
